Organism: Homo sapiens
Source: Probes & Drugs

Targets (6):
- HPGD (15-hydroxyprostaglandin dehydrogenase): biochemical pActivity 4.45
- TDP1 (tyrosyl-DNA phosphodiesterase 1): biochemical pActivity 4.05
- RORC (RAR related orphan receptor C): biochemical pActivity 5.0
- ALDH1A1 (aldehyde dehydrogenase 1 family member A1): biochemical pActivity 4.85
- HTT (huntingtin): biochemical pActivity 6.3
- KDM4E (lysine demethylase 4E): biochemical pActivity 4.4

Compound: PD227605
